Organism: Macaca mulatta
Source: Gene Ontology annotations
Aspect: biological process
Evidence codes: IBA biological aspect of ancestor; IEA electronic annotation

Genes annotated directly (4):
- C9H10orf71 (chromosome 9 C10orf71 homolog): involved in, IBA
- GSN (gelsolin): involved in, IEA
- PIK3CA (phosphatidylinositol-4,5-bisphosphate 3-kinase catalytic subunit alpha): involved in, IEA
- TNNC1 (troponin C1, slow skeletal and cardiac type): involved in, IEA

Further genes annotated to more specific terms (25):
- RYR2 (ryanodine receptor 2)
- SCN5A (sodium voltage-gated channel alpha subunit 5)
- SCN1B (sodium voltage-gated channel beta subunit 1)
- GPD1L (glycerol-3-phosphate dehydrogenase 1 like)
- SCN2B (sodium voltage-gated channel beta subunit 2)
- KCNA5 (potassium voltage-gated channel subfamily A member 5)
- KCNE3 (potassium voltage-gated channel subfamily E regulatory subunit 3)
- PKP2 (plakophilin 2)
- CACNB2 (calcium voltage-gated channel auxiliary subunit beta 2)
- ANK2 (ankyrin 2)
- CACNA1D (calcium voltage-gated channel subunit alpha1 D)
- SCN1A (sodium voltage-gated channel alpha subunit 1)
- KCNQ1 (potassium voltage-gated channel subfamily Q member 1)
- KCNE4 (potassium voltage-gated channel subfamily E regulatory subunit 4)
- KCNE5 (potassium voltage-gated channel subfamily E regulatory subunit 5)
- CACNA2D1 (calcium voltage-gated channel auxiliary subunit alpha2delta 1)
- DLG1 (discs large MAGUK scaffold protein 1)
- SCN4B (sodium voltage-gated channel beta subunit 4)
- MRPS6 (mitochondrial ribosomal protein S6)
- SCN3B (sodium voltage-gated channel beta subunit 3)
- KCNJ2 (potassium inwardly rectifying channel subfamily J member 2)
- KCNJ8 (potassium inwardly rectifying channel subfamily J member 8)
- KCNH2 (potassium voltage-gated channel subfamily H member 2)
- CACNA1C (calcium voltage-gated channel subunit alpha1 C)
- KCNJ5 (potassium inwardly rectifying channel subfamily J member 5)

GO term: cardiac muscle cell contraction
The actin filament-based process in which cytoplasmic actin filaments slide past one another resulting in contraction of a cardiac muscle cell.
Identifier: GO:0086003
Parent terms: is a actin-mediated cell contraction; part of cardiac muscle contraction
Child terms with annotated genes: cardiac muscle cell action potential involved in contraction (25)
